DNA catabolic process
Macaca mulatta, Gene Ontology annotations

The cellular DNA metabolic process resulting in the breakdown of DNA, deoxyribonucleic acid, one of the two main types of nucleic acid, consisting of a long unbranched macromolecule formed from one or two strands of linked deoxyribonucleotides, the 3'-phosphate group of each constituent deoxyribonucleotide being joined in 3',5'-phosphodiester linkage to the 5'-hydroxyl group of the deoxyribose moiety of the next one.

Identifier: GO:0006308
Synonyms: DNA breakdown; DNA catabolism; DNA degradation
Parent terms: is a DNA metabolic process; is a nucleic acid catabolic process
Child terms with annotated genes: apoptotic DNA fragmentation (9)
Aspect: biological process
Evidence codes: IBA biological aspect of ancestor; IEA electronic annotation

Genes annotated directly (2):
- DNASE1L1 (deoxyribonuclease 1 like 1): involved in, IEA; IBA
- TREX1 (three prime repair exonuclease 1): involved in, IBA

Genes annotated directly: involved in, IEA (10):
APEX1, DFFB, DNASE1L3, DNASE2, MUS81, NME5, NME7, NME8, SETMAR, TBC1D13

Genes annotated directly: involved in, IBA; IEA (4):
DNASE1, DNASE1L2, ISG20, REXO4

Further genes annotated to more specific terms (6):
- DNASE2B (deoxyribonuclease 2 beta)
- EXOG (exo/endonuclease G)
- FOXL2 (forkhead box L2)
- DFFA (DNA fragmentation factor subunit alpha)
- VPS54 (VPS54 subunit of GARP complex)
- DICER1 (dicer 1, ribonuclease III)
